HIV lipodystrophy
Homo sapiens, DisGeNET, all sources

UMLS: C1708272
Class: Neoplastic Process

Score below 0.1, mostly text-mined (6):
- IL18 (interleukin 18)
- IGF1 (insulin like growth factor 1)
- TNF (tumor necrosis factor)
- ZMPSTE24 (zinc metallopeptidase STE24)
- LPIN1 (lipin 1)
- RETN (resistin)
